Autoinflammatory Disorder
Homo sapiens, Harmonizome dataset DisGeNET Gene-Disease Associations

Link: https://www.disgenet.org/browser/0/1/0/C3860213
Set type: disease
Association: gene-disease associations curated from genetic association studies
Measurement: genetic association by data aggregation from genome-wide association and other genetic association studies

Genes (60):
- ACE (angiotensin I converting enzyme)
- ACP5 (acid phosphatase 5, tartrate resistant)
- ADA2 (adenosine deaminase 2)
- ADAM17 (ADAM metallopeptidase domain 17)
- ADAR (adenosine deaminase RNA specific)
- AP1S3 (adaptor related protein complex 1 subunit sigma 3)
- AQP4 (aquaporin 4)
- CARD14 (caspase recruitment domain family member 14)
- CASP1 (caspase 1)
- CGAS (cyclic GMP-AMP synthase)
- CLEC2D (C-type lectin domain family 2 member D)
- COPA (coat protein complex I subunit alpha)
- DDIT4 (DNA damage inducible transcript 4)
- DNASE2 (deoxyribonuclease 2, lysosomal)
- ERAP1 (endoplasmic reticulum aminopeptidase 1)
- HLA-B (major histocompatibility complex, class I, B)
- IFIH1 (interferon induced with helicase C domain 1)
- IFNA1 (interferon alpha 1)
- IFNA13 (interferon alpha 13)
- IL18 (interleukin 18)
- IL1A (interleukin 1 alpha)
- IL1B (interleukin 1 beta)
- IL1RN (interleukin 1 receptor antagonist)
- IL36R (interleukin 36 receptor)
- IL36RN (interleukin 36 receptor antagonist)
- IL6 (interleukin 6)
- KLRB1 (killer cell lectin like receptor B1)
- LACC1 (laccase domain multifunctional purine nucleosidase 1)
- LPIN2 (lipin 2)
- MEFV (MEFV innate immunity regulator, pyrin)
- MTA2 (metastasis associated 1 family member 2)
- MVK (mevalonate kinase)
- NLRC4 (NLR family CARD domain containing 4)
- NLRP1 (NLR family pyrin domain containing 1)
- NLRP12 (NLR family pyrin domain containing 12)
- NLRP3 (NLR family pyrin domain containing 3)
- NOD2 (nucleotide binding oligomerization domain containing 2)
- OTULIN (OTU deubiquitinase with linear linkage specificity)
- PLCG2 (phospholipase C gamma 2)
- POLA1 (DNA polymerase alpha 1, catalytic subunit)
- PSMB8 (proteasome 20S subunit beta 8)
- PSTPIP1 (proline-serine-threonine phosphatase interacting protein 1)
- PTPN12 (protein tyrosine phosphatase non-receptor type 12)
- RIPK2 (receptor interacting serine/threonine kinase 2)
- RNASEH2A (ribonuclease H2 subunit A)
- RNASEH2B (ribonuclease H2 subunit B)
- RNASEH2C (ribonuclease H2 subunit C)
- ROS1 (ROS proto-oncogene 1, receptor tyrosine kinase)
- SAA1 (serum amyloid A1)
- SAMHD1 (SAM and HD domain containing deoxynucleoside triphosphate triphosphohydrolase 1)
- SH3BP2 (SH3 domain binding protein 2)
- SLC29A3 (solute carrier family 29 member 3)
- STAT1 (signal transducer and activator of transcription 1)
- STING1 (stimulator of interferon response cGAMP interactor 1)
- TNF (tumor necrosis factor)
- TNFAIP3 (TNF alpha induced protein 3)
- TNFRSF11A (TNF receptor superfamily member 11a)
- TNFRSF1A (TNF receptor superfamily member 1A)
- TREX1 (three prime repair exonuclease 1)
- USP18 (ubiquitin specific peptidase 18)
